Organism: Homo sapiens
Source: ChEA3 tissue library, ovary
Content: genes co-expressed with the factor in samples of this tissue

Co-expressed genes (300):
TRIM77BP, SMR3A, DEFB107B, AC125634.1, LRRC72, DDX4, C2orf78, UGT2B25P, TRIM51G, PRAMEF25, OR2M3, OR6K2, GOLGA8DP, BPIFC, ZNF72BP, OR10J3, UGT2B24P, OR2M1P, CASP1P2, SLC25A31, SPATA31A1, KIR3DP1, OR4C7P, SLC22A24, AC006548.19,
DEFB108B, TCP11X2, AC079395.1, RP11-56P9.11, POTEB, PTPN20CP, RP11-1396O13.14, ANKFN1, UGT2B28, OR4B1, WDR64, SLC26A5, TCP11X3P, RP11-626K17.5, RP11-163O19.10, SPMIP7, OR2T2, KIR3DL1, ADH5P4, ELAVL4, OR4H12P, INTS4P2, OR4D10, BMS1P15, TSBP1,
SLC9B1P3, OR1N2, UBTFL5, ENTHD1, RP11-368J21.3, OR2M4, ZNF705CP, OR10H4, OR52B1P, OR1L4, PPP1R3A, NF1P2, OR2T4, OR1L1, UBTFL2, CXorf51B, DGAT2L6, OR2T1, CH17-13I23.1, OR10K2, TCP11X1, CSN2, MYO1H, RFX6, GUCY2F,
BMS1P13, OR10J4, RP11-72M10.2, TPTE2, SLC9B1P2, SPATA31A3, OR4Q3, TPTE2P3, DEFB119, OR6K3, AC104389.32, DEFB105B, SLC9B1P4, OR2L2, FRMD7, DEFB104B, MTCO3P23, TRIM53CP, SLC6A5, PRAMEF15, OR5B2, CTBP2P1, KRTAP21-1, IGKV2D-26, OR6C75,
OR10K1, TARDBPP2, DEFB128, ZNF733P, MORC1, TMPRSS11F, UBTFL1, OR12D1, SLFN14, GABRR3, OR4C5, DEFB109A, RP11-294C11.1, TRIM64DP, RP11-527L4.9, DEFB106B, OR4P4, ZP2, OR8K1, OR4K11P, RP11-216M21.8, RPL31P57, PRAMEF11, OR51F2, OR10J1,
CTD-3187F8.12, TRIM64C, OR52D1, OR2M2, CTD-2132H18.5, RP11-96F8.1, AMYP1, TRIM51CP, CR1L, ADAD1, ADAM7, GPRC6A, CH17-262O2.2, RHAG, SPANXN4, OR51G1, CUBNP3, POTEB2, TRIM77, OR2L13, ZNF705EP, SPATA31A6, CA10, CPO, OR4K8P,
OR51M1, TRIM51, SPDYE7P, OR52N1, OR4K1, RP11-294C11.11, PRAMEF6, OR10A4, KIR3DL2, OR52B4, OR6N2, PDE6C, MGAM2, DEFB104A, GPR139, OR4K5, IZUMO3, SEMG1, ANKRD30BP1, UGT2B11, RP11-1378G18.1, MUSK, MROH9, SLCO6A1, OR10Z1,
TRIM64B, NPSR1, IL22, ERVV-1, TRIM49D2, GOLGA6L6, FBXO47, FSHB, HNRNPA3P4, GSTA6P, OR8U1, TAS2R16, CYLC1, FOXD4L5, OR10A5, RP11-294C11.8, OR8B12, PPIAL4E, OR6C4, OR2T7, ANKRD20A17P, OR5B17, CFAP141, MCF2, SEMG2,
ANKRD20A4P, ANKRD20A1, POTEG, OR2AK2, CT47A12, OR10D3, DEFB108A, HNRNPCL2, OR8H3, TRIM53BP, OR4F21, TMEM225, SULT1C3, OR4N3P, CDH12P2, CASP12, OR52I2, AMBN, NF1P1, PSG11, ZNF840P, CCDC175, OR2T27, REG1B, RP11-403I13.4,
RP13-157F18.2, OR52A4P, SDR16C6P, CC2D2B, OR52A5, AC068279.3, NF1P10, PRAMEF33, OR9K2, CCDC63, PRAMEF27, DEFB109B, OR6K4P, TRIM51BP, IFNA4, TRIM64FP, SSU72L3, OR5I1, BMS1P3, RIT2, PLET1, HFM1, UBTFL6, ZNF658, NXPH1,
OR2T3, OR6C3, GSTA12P, FRMPD2B, TOX4P1, FAM106C, SLC9C1, CABS1, OR2H1, SAXO1, ASIC5, OR4C3, OR8D1, OR4N2, ZNF847P, NXPE4, ANKRD31, IFNA10, LALBA, ACCSL, HNRNPCL3, RGPD8, UOX, GRXCR1, OR4D8P,
PRAMEF22, RP11-358N4.6, BMS1P10, OR56A5, KRABD5P1, OR14I1, IL36B, CASP5, TRIM49C, RP11-45D17.1, CCNYL3, MS4A12, RP11-119D9.4, RP11-526D8.7, NPIPB9, MGAT4D, AF165138.7, OR2W1, RP11-754I20.3, PPIAL4F, RP11-368M16.3, DNASE2B, OR4F7P, RP11-481N16.1, OR14C36

Transcription factor: NHLH2 (nescient helix-loop-helix 2)
